dorsal longitudinal vein
Danio rerio, Alliance of Genome Resources curated wild-type expression

Vessel that connects to the primitive hindbrain channel and the basilar artery at the caudal end of the medulla oblongata.

Identifier: ZFA:0005031
Synonyms: DLV
Parent terms: is a anatomical entity; is a vein; part of brain vasculature
Aspect: zebrafish anatomy

Genes expressed here (3):
- rprma (reprimo, TP53 dependent G2 arrest mediator candidate a): (Hatching:Long-pec, RNA in situ) PMID:28562620; (Larval:Protruding-mouth, RNA in situ) PMID:28562620
- rprmb (reprimo, TP53 dependent G2 arrest mediator candidate b): (Larval:Protruding-mouth, RNA in situ) PMID:28562620; (Hatching:Long-pec, RNA in situ) PMID:28562620
- rprml (reprimo-like): (Larval:Protruding-mouth, RNA in situ) PMID:28562620
